Organism: Drosophila melanogaster
Source: Gene Ontology annotations
Aspect: biological process
Evidence codes: IBA biological aspect of ancestor; IDA direct assay

Genes annotated directly (1):
- Dna2 (DNA replication helicase/nuclease 2): involved in, IBA

Shown not to apply (1):
- Marcal1 (Marcal1): involved in, IDA PMID:24866343

GO term: replication fork reversal
Replication fork processing that involves the unwinding of blocked forks to form four-stranded structures resembling Holliday junctions, which are subsequently resolved.
Identifier: GO:0071932
Parent terms: is a replication fork processing
